Organism: Caenorhabditis elegans
Source: Gene Ontology annotations
Aspect: biological process
Evidence codes: IGI genetic interaction; IMP mutant phenotype

Genes annotated directly (3):
- clec-38 (C-type lectin domain-containing protein 38): involved in, IGI with unc-40, rpm-1 PMID:18434533; IGI with rpm-1 PMID:18434533; IMP PMID:18434533
- unc-40 (Netrin receptor unc-40): involved in, IGI with clec-38, rpm-1 PMID:18434533; IGI with rpm-1 PMID:18434533
- rpm-1 (E3 ubiquitin-protein ligase rpm-1): involved in, IGI with unc-40 PMID:18434533; IGI with unc-40, clec-38 PMID:18434533; IGI with clec-38 PMID:18434533; IMP PMID:18434533

GO term: negative regulation of sensory neuron axon guidance
Any process that stops, prevents or reduces the frequency, rate or extent of sensory neuron axon guidance.
Identifier: GO:1905490
Synonyms: down regulation of sensory neuron axon guidance; down-regulation of sensory neuron axon guidance; downregulation of sensory neuron axon guidance
Parent terms: is a negative regulation of axon guidance; is a regulation of sensory neuron axon guidance
Regulates: negatively regulates sensory neuron axon guidance
